Organism: Homo sapiens
Source: miEAA, miRTarBase mature

microRNAs (51):
hsa-miR-544b hsa-miR-6869-5p hsa-miR-6506-5p hsa-miR-5007-5p hsa-miR-106b-3p hsa-miR-6791-3p hsa-miR-23b-5p hsa-miR-16-5p hsa-miR-6783-3p hsa-miR-205-3p hsa-miR-6872-5p hsa-miR-129-5p hsa-miR-193b-3p hsa-miR-6807-5p hsa-miR-375-3p hsa-miR-498-5p hsa-miR-6829-3p hsa-miR-6836-3p hsa-miR-939-3p hsa-miR-6727-3p hsa-miR-124-3p hsa-miR-660-3p hsa-miR-892b hsa-miR-1976 hsa-miR-34a-3p
hsa-miR-6778-3p hsa-miR-4797-5p hsa-miR-4698 hsa-miR-193a-3p hsa-miR-4524a-3p hsa-miR-423-3p hsa-miR-4324 hsa-miR-23a-5p hsa-miR-607 hsa-miR-6814-3p hsa-miR-6789-3p hsa-miR-5089-5p hsa-miR-6760-3p hsa-miR-4279 hsa-miR-1200 hsa-miR-8063 hsa-miR-6864-3p hsa-miR-619-5p hsa-miR-1343-3p hsa-miR-6747-3p hsa-miR-4722-3p hsa-miR-8055 hsa-miR-6742-3p hsa-miR-6852-5p hsa-miR-3672
hsa-miR-92a-3p

microRNA set: KDSR
